Organism: Nakaseomyces glabratus CBS 138
Source: Gene Ontology annotations
Aspect: molecular function
Evidence codes: IEA electronic annotation

Genes annotated directly (3):
- CAGL0F05797g: enables, IEA
- CAGL0H09438g: enables, IEA
- CAGL0J06842g: enables, IEA

GO term: ATPase activator activity
Binds to and increases the activity of an ATP hydrolysis activity.
Identifier: GO:0001671
Synonyms: ATPase stimulator activity
Parent terms: is a molecular function activator activity
